cellular response to leptomycin B
Rattus norvegicus, Gene Ontology annotations

Any process that results in a change in state or activity of a cell (in terms of movement, secretion, enzyme production, gene expression, etc.) as a result of a leptomycin B stimulus.

Identifier: GO:0072750
Parent terms: is a cellular response to fatty acid; is a response to leptomycin B
Aspect: biological process
Evidence codes: IDA direct assay; ISO sequence orthology

Genes annotated directly (4):
- Id3 (inhibitor of DNA binding 3): acts upstream of or within, ISO
- Oaz1 (ornithine decarboxylase antizyme 1): involved in, IDA PMID:12941943
- Ranbp1 (RAN binding protein 1): involved in, IDA PMID:10421839
- Ranbp1l1 (RAN binding protein 1 like 1): involved in, IDA PMID:10421839
